# positive regulation of epithelial to mesenchymal transition involved in endocardial cushion formation (GO:1905007)

Organism: Homo sapiens
Source: miEAA, GO Annotations indirect mature

microRNAs (219):
hsa-let-7b-5p, hsa-let-7c-5p, hsa-let-7d-5p, hsa-let-7f-2-3p, hsa-let-7f-5p, hsa-let-7g-5p, hsa-miR-101-3p, hsa-miR-106a-5p, hsa-miR-106b-5p, hsa-miR-1185-1-3p, hsa-miR-1185-2-3p, hsa-miR-1200, hsa-miR-1207-3p, hsa-miR-1207-5p, hsa-miR-1228-5p, hsa-miR-1253, hsa-miR-1276, hsa-miR-128-3p, hsa-miR-1283, hsa-miR-130a-3p, hsa-miR-130b-3p, hsa-miR-1343-3p, hsa-miR-135b-5p, hsa-miR-137-3p, hsa-miR-140-5p,
hsa-miR-141-3p, hsa-miR-142-3p, hsa-miR-142-5p, hsa-miR-145-5p, hsa-miR-147a, hsa-miR-148a-3p, hsa-miR-148b-3p, hsa-miR-153-5p, hsa-miR-17-5p, hsa-miR-181a-5p, hsa-miR-181c-5p, hsa-miR-1827, hsa-miR-186-5p, hsa-miR-18a-5p, hsa-miR-1909-3p, hsa-miR-1910-3p, hsa-miR-193a-3p, hsa-miR-196a-5p, hsa-miR-196b-5p, hsa-miR-197-3p, hsa-miR-1972, hsa-miR-199a-5p, hsa-miR-19a-3p, hsa-miR-19b-3p, hsa-miR-200a-3p,
hsa-miR-202-5p, hsa-miR-204-3p, hsa-miR-204-5p, hsa-miR-20a-5p, hsa-miR-20b-5p, hsa-miR-21-5p, hsa-miR-211-5p, hsa-miR-216a-3p, hsa-miR-216a-5p, hsa-miR-23a-5p, hsa-miR-23b-5p, hsa-miR-25-5p, hsa-miR-2682-5p, hsa-miR-26a-5p, hsa-miR-27a-3p, hsa-miR-27b-3p, hsa-miR-29b-3p, hsa-miR-301a-3p, hsa-miR-301b-3p, hsa-miR-302b-3p, hsa-miR-302d-3p, hsa-miR-3065-5p, hsa-miR-3133, hsa-miR-3153, hsa-miR-3156-5p,
hsa-miR-3180, hsa-miR-3180-3p, hsa-miR-3196, hsa-miR-3200-5p, hsa-miR-335-5p, hsa-miR-338-3p, hsa-miR-33a-3p, hsa-miR-342-5p, hsa-miR-34a-5p, hsa-miR-34b-5p, hsa-miR-34c-5p, hsa-miR-3529-5p, hsa-miR-3609, hsa-miR-365a-3p, hsa-miR-3661, hsa-miR-3666, hsa-miR-3679-3p, hsa-miR-3681-3p, hsa-miR-3690, hsa-miR-370-3p, hsa-miR-372-3p, hsa-miR-373-3p, hsa-miR-375-3p, hsa-miR-376c-3p, hsa-miR-378a-3p,
hsa-miR-378b, hsa-miR-378c, hsa-miR-378d, hsa-miR-378e, hsa-miR-378f, hsa-miR-378h, hsa-miR-378i, hsa-miR-379-5p, hsa-miR-384, hsa-miR-3927-3p, hsa-miR-3978, hsa-miR-409-3p, hsa-miR-422a, hsa-miR-4295, hsa-miR-4310, hsa-miR-4316, hsa-miR-4324, hsa-miR-4438, hsa-miR-4446-5p, hsa-miR-4480, hsa-miR-449a, hsa-miR-449b-5p, hsa-miR-449c-5p, hsa-miR-454-3p, hsa-miR-4638-3p,
hsa-miR-4643, hsa-miR-4646-5p, hsa-miR-4649-3p, hsa-miR-4650-5p, hsa-miR-466, hsa-miR-4668-5p, hsa-miR-4671-3p, hsa-miR-4732-5p, hsa-miR-4763-3p, hsa-miR-4781-5p, hsa-miR-4789-3p, hsa-miR-4796-3p, hsa-miR-486-3p, hsa-miR-488-3p, hsa-miR-490-3p, hsa-miR-495-3p, hsa-miR-5009-5p, hsa-miR-505-3p, hsa-miR-510-3p, hsa-miR-515-5p, hsa-miR-5197-3p, hsa-miR-519a-3p, hsa-miR-519b-3p, hsa-miR-519c-3p, hsa-miR-519d-3p,
hsa-miR-519e-5p, hsa-miR-520a-3p, hsa-miR-526b-3p, hsa-miR-544b, hsa-miR-548ah-5p, hsa-miR-548c-3p, hsa-miR-548u, hsa-miR-551b-5p, hsa-miR-5571-3p, hsa-miR-5590-3p, hsa-miR-5688, hsa-miR-570-3p, hsa-miR-574-5p, hsa-miR-582-5p, hsa-miR-590-5p, hsa-miR-595, hsa-miR-606, hsa-miR-6080, hsa-miR-610, hsa-miR-619-3p, hsa-miR-630, hsa-miR-631, hsa-miR-6511a-5p, hsa-miR-655-3p, hsa-miR-658,
hsa-miR-6721-5p, hsa-miR-6722-3p, hsa-miR-6733-5p, hsa-miR-6739-5p, hsa-miR-6742-3p, hsa-miR-6758-3p, hsa-miR-6758-5p, hsa-miR-6770-5p, hsa-miR-6777-3p, hsa-miR-6783-3p, hsa-miR-6795-3p, hsa-miR-6806-5p, hsa-miR-6808-5p, hsa-miR-6816-5p, hsa-miR-6818-5p, hsa-miR-6823-5p, hsa-miR-6826-3p, hsa-miR-6831-5p, hsa-miR-6832-3p, hsa-miR-6832-5p, hsa-miR-6852-5p, hsa-miR-6856-5p, hsa-miR-6867-5p, hsa-miR-6887-3p, hsa-miR-6888-3p,
hsa-miR-6893-5p, hsa-miR-7151-3p, hsa-miR-7157-5p, hsa-miR-7159-5p, hsa-miR-7161-5p, hsa-miR-7162-3p, hsa-miR-7849-3p, hsa-miR-7975, hsa-miR-7977, hsa-miR-8058, hsa-miR-8063, hsa-miR-8083, hsa-miR-9-5p, hsa-miR-92a-3p, hsa-miR-93-5p, hsa-miR-939-3p, hsa-miR-940, hsa-miR-95-5p, hsa-miR-98-5p
